Disease: MASA syndrome
Species: Xenopus tropicalis
Database: Alliance of Genome Resources disease annotations
Description: A hereditary spastic paraplegia that is characterized by hydrocephalus, spasticity of the lower limbs, adducted thumbs, aphasia, seizures, agenesis of the corpus callosum and intellectual disability in the mild to moderate range.
Identifier: DOID:0060246
Synonyms: adducted thumb with mental retardation; clasped thumb and mental retardation; congenital clasped thumb with mental retardation; Crash syndrome; Gareis-Mason syndrome; hereditary spastic paraplegia 1
Parent terms: is a X-linked recessive disease; is a intellectual disability; is a syndrome; is a hereditary spastic paraplegia
Evidence codes: IEA electronic annotation

Associated genes (7):
- l1cam (L1 cell adhesion molecule): implicated via orthology, IEA based on L1CAM (Hsa), L1cam (Mmu), Nrg (Dme), lad-2 (Cel), sax-7 (Cel
- XB5892783 (provisional ortholog of transient receptor potential cation channel subfamily M member 7): implicated via orthology, IEA based on gtl-2 (Cel)
- nfasc (neurofascin): implicated via orthology, IEA based on Nrg (Dme), lad-2 (Cel), sax-7 (Cel)
- nrcam (neuronal cell adhesion molecule): implicated via orthology, IEA based on Nrg (Dme), lad-2 (Cel), sax-7 (Cel)
- trpm1 (transient receptor potential cation channel subfamily M member 1): implicated via orthology, IEA based on gtl-2 (Cel)
- trpm3 (transient receptor potential cation channel, subfamily M, member 3): implicated via orthology, IEA based on gtl-2 (Cel)
- trpm7 (transient receptor potential cation channel subfamily M member 7): implicated via orthology, IEA based on gtl-2 (Cel)
